microRNA: mmu-miR-6367
Species: Mus musculus
Database: DIANA-TarBase v9

Targets supported by HITS-CLIP (9):
Ap3d1, Atxn7l1, Celf1, Cluh, Dock8, Iqgap1, Osm, Ppfia1, Ptpn18
